Organism: Mus musculus
Source: Mouse Genome Informatics, Mammalian Phenotype annotations of single-gene genotypes

Genes whose perturbation gives this phenotype (1):
- Sec23a (SEC23 homolog A, COPII coat complex component): Sec23a<Gt(RRE297)Byg>/Sec23a<Gt(RRE297)Byg> PMID:26494538

Phenotype: increased amnion apoptosis
increase in the number of cells of the amnion undergoing programmed cell death
Identifier: MP:0020413
Parent terms: is a increased apoptosis; is a abnormal amnion physiology
